microRNA set: prostate gland morphogenesis
Species: Homo sapiens
Database: miEAA, miRPathDB GO Biological process mature

microRNAs (10):
hsa-miR-516a-3p, hsa-miR-8089, hsa-miR-10b-5p, hsa-miR-27a-3p, hsa-miR-138-5p, hsa-miR-206, hsa-miR-4667-5p, hsa-miR-4700-5p, hsa-miR-488-5p, hsa-miR-1-3p
